Disease: Schimke immuno-osseous dysplasia
Species: Danio rerio
Database: Alliance of Genome Resources disease annotations
Description: A spondyloepiphyseal dysplasia characterized by short stature with hyperpigmented macules, unusual facies, proteinuria with progressive renal failure, lymphopenia with recurrent infections, and cerebral ischaemia. It has material basis in mutations in the SMARCAL1 gene.
Identifier: DOID:0060490
Synonyms: immunoosseous dysplasia Schimke type; Schimke immunoosseous dysplasia; Schimke syndrome; SIOD; SMARCAL1-RELATED DISORDER; spondyloepiphyseal dysplasia - nephrotic syndrome
Parent terms: is a autosomal recessive disease; is a spondyloepimetaphyseal dysplasia; is a nephrotic syndrome; is a arteriosclerosis; is a primary immunodeficiency disease; is a pulmonary embolism
Evidence codes: IEA electronic annotation

Associated genes (1):
- smarcal1 (SWI/SNF related, matrix associated, actin dependent regulator of chromatin, subfamily a-like 1): implicated via orthology, IEA based on Marcal1 (Dme), SMARCAL1 (Hsa), Smarcal1 (Mmu), smrc-1 (Cel)
